Organism: Saccharomyces cerevisiae S288C
Source: Alliance of Genome Resources disease annotations
Evidence codes: IEA electronic annotation

Associated genes (1):
- SEN2 (tRNA splicing endonuclease subunit SEN2): implicated via orthology, IEA based on TSEN2 (Hsa)

Disease: pontocerebellar hypoplasia type 2B
A severe pontocerebellar hypoplasia that is characterized by progressive microcephaly, clonus, dysphagia and failure to thrive, has material basis in autosomal recessive inheritance of mutation in the TSEN2 gene.
Identifier: DOID:0060268
Synonyms: PCH2B; TSEN2-RELATED CONDITION
Parent terms: is a autosomal recessive disease; is a pontocerebellar hypoplasia type 2
